signal transduction involved in mitotic dna damage checkpoint
Homo sapiens, Harmonizome dataset GO Biological Process Annotations

Any intracellular signal transduction that is involved in mitotic DNA damage checkpoint. (Gene Ontology, GO_1902402)

Link: http://amigo.geneontology.org/amigo/term/GO:1902402
Set type: biological process
Association: gene-biological process associations from curated gene annotations
Measurement: association by literature curation

Genes (66):
- PSMC3 (proteasome 26S subunit, ATPase 3)
- UBC (ubiquitin C)
- PSMD4 (proteasome 26S subunit ubiquitin receptor, non-ATPase 4)
- PSMD9 (proteasome 26S subunit, non-ATPase 9)
- PSME3 (proteasome activator subunit 3)
- PSMB9 (proteasome 20S subunit beta 9)
- PSMA8 (proteasome 20S subunit alpha 8)
- PSMD11 (proteasome 26S subunit, non-ATPase 11)
- PSMB8 (proteasome 20S subunit beta 8)
- GTSE1 (G2 and S-phase expressed 1)
- PSMB2 (proteasome 20S subunit beta 2)
- PSMB4 (proteasome 20S subunit beta 4)
- SOX4 (SRY-box transcription factor 4)
- ATM (ATM serine/threonine kinase)
- CDKN1B (cyclin dependent kinase inhibitor 1B)
- PSMB7 (proteasome 20S subunit beta 7)
- PSMD10 (proteasome 26S subunit, non-ATPase 10)
- PSMA5 (proteasome 20S subunit alpha 5)
- UBA52 (ubiquitin A-52 residue ribosomal protein fusion product 1)
- PSMA2 (proteasome 20S subunit alpha 2)
- PSMC2 (proteasome 26S subunit, ATPase 2)
- PSMD13 (proteasome 26S subunit, non-ATPase 13)
- PSMC4 (proteasome 26S subunit, ATPase 4)
- PSMC6 (proteasome 26S subunit, ATPase 6)
- PSMB10 (proteasome 20S subunit beta 10)
- PIDD1 (p53-induced death domain protein 1)
- TP53 (tumor protein p53)
- PSMA4 (proteasome 20S subunit alpha 4)
- CRADD (CARD and death domain containing adaptor protein)
- PML (PML nuclear body scaffold)
- PSMD5 (proteasome 26S subunit, non-ATPase 5)
- PSMC1 (proteasome 26S subunit, ATPase 1)
- PSMC5 (proteasome 26S subunit, ATPase 5)
- CASP2 (caspase 2)
- CHEK2 (checkpoint kinase 2)
- GML (glycosylphosphatidylinositol anchored molecule like)
- PSMB5 (proteasome 20S subunit beta 5)
- PSMF1 (proteasome inhibitor subunit 1)
- PSMD2 (proteasome 26S subunit ubiquitin receptor, non-ATPase 2)
- PSMD7 (proteasome 26S subunit, non-ATPase 7)
- PSMD1 (proteasome 26S subunit, non-ATPase 1)
- PSME4 (proteasome activator subunit 4)
- CDKN1A (cyclin dependent kinase inhibitor 1A)
- TRIAP1 (TP53 regulated inhibitor of apoptosis 1)
- UBB (ubiquitin B)
- PSMD14 (proteasome 26S subunit, non-ATPase 14)
- PSMA3 (proteasome 20S subunit alpha 3)
- CDK2 (cyclin dependent kinase 2)
- RPS27A (ribosomal protein S27a)
- PSMB6 (proteasome 20S subunit beta 6)
- PSME2 (proteasome activator subunit 2)
- PSMD6 (proteasome 26S subunit, non-ATPase 6)
- MUC1 (mucin 1, cell surface associated)
- PSMB1 (proteasome 20S subunit beta 1)
- PSMD12 (proteasome 26S subunit, non-ATPase 12)
- PSMB11 (proteasome subunit beta 11)
- PRKDC (protein kinase, DNA-activated, catalytic subunit)
- MDM2 (MDM2 proto-oncogene)
- PSMA1 (proteasome 20S subunit alpha 1)
- PSMA6 (proteasome 20S subunit alpha 6)
- COP1 (COP1 E3 ubiquitin ligase)
- PSMB3 (proteasome 20S subunit beta 3)
- PSME1 (proteasome activator subunit 1)
- PSMD8 (proteasome 26S subunit, non-ATPase 8)
- PSMA7 (proteasome 20S subunit alpha 7)
- PSMD3 (proteasome 26S subunit, non-ATPase 3)
